amidase activity
Escherichia coli K-12, Gene Ontology annotations

Catalysis of the reaction: a monocarboxylic acid amide + H2O = a monocarboxylate + NH4+.

Identifier: GO:0004040
Synonyms: acetamidase activity
Parent terms: is a hydrolase activity, acting on carbon-nitrogen (but not peptide) bonds, in linear amides
Child terms with annotated genes: asparaginase activity (3); nicotinamidase activity (1)
Aspect: molecular function
Evidence codes: IEA electronic annotation; IGI genetic interaction

Genes annotated directly (4):
- bax (putative glycoside hydrolase Bax): enables, IEA
- flgJ (putative peptidoglycan hydrolase FlgJ): enables, IEA
- mpaA (murein tripeptide amidase A): enables, IGI with mpl PMID:12511517; IEA
- pncA (nicotinamidase): enables, IEA

Further genes annotated to more specific terms (3):
ansA, ansB, iaaA
